PMC3470785-NIHMS377161-supplement-14.pdf-137-LIMK2 LIMK2
Homo sapiens, Enrichr library Rummagene kinases

Study: PMC3470785
Set type: gene sets mined from supplementary tables of open-access papers
Resource: https://rummagene.com/

Genes (27):
AKAP1 ARID1A CCIN CDH6 DTNA FBXO9 FLT3LG FUT2 FUT2BP GGA2 GPER1 HNRNPH3 KLHL20 LST1 MFGE8 MPZL1 NKX2-1 PPARD RAP1GAP RHCE RHD SEC31A SYNGR1 TACR1 TTC39A
UBXN1 ZSWIM8
